Organism: Homo sapiens
Source: DSigDB
Evidence: PubChem bioassay activity

Targets (2):
- AHR (aryl hydrocarbon receptor): AhR Potency (uM) 28.3716 uM
- NFE2L2 (NFE2 like bZIP transcription factor 2): Ratio Potency (uM) 13.6841 uM

Compound: taurine
